Relations of Homo sapiens PRODH2 in curated interaction databases, through Pathway Commons

PRODH2 interacts with CDK9 (BioGRID) [PMID 15713662].